Curated Gene Ontology annotations of one organism
Evidence codes: ISS sequence or structural similarity

mitochondrial inner membrane (cellular component, GO:0005743)
- MT-CYB (Cytochrome b): located in, ISS

Organism: Ictonyx striatus
